Organism: Mus musculus
Source: TFLink, small- and large-scale evidence

Targets (602):
Arhgef1 Cttnbp2nl Pold4 L3hypdh Metrnl Tmem116 Slc16a5 Tsku Tgtp2 Apol8 Trim29 Kdm3a 1700001O22Rik Tmem135 Setd1b Cstb Erlin1 Opcml Mafg Tmem79 Usp14 Plaur Gata3 Ifi204 Trarg1
Cox7a2l Rbm27 Rab35 Phactr4 Aebp2 Mrgbp Smarcd3 Ap1ar Clcc1 Vwf Nrep Zfp607b Pdk2 Men1 Fgfr1 Ccnd2 Manba Nf1 Por Cspg4b Fli1 Hoxa7 Agpat1 Septin8 Psmc3
Timp3 Rpl11 Snupn Irag1 Fcf1 Ifi27l2a Zfp608 Ash2l Flt3l Gdf11 Mindy3 Gpat3 Cbx4 Ssc5d Ammecr1 1810010H24Rik Nectin1 Ankrd46 Alms1 Fubp3 Has1 Rnf141 Eeig2 Kirrel1 Otx1
Lox Arhgef19 Ccar1 Anp32e Itih4 Tnni3 Dab2 Hmox1 Sec61bl Fubp1 Cdk14 Tbx3 Plekhg3 Itsn2 Tnks2 Samd1 Zcwpw1 Gm5468 Yeats2 Fadd Anln Phf21b Card14 Gm9958 Taok2
Icmt Zswim3 Mthfsd Mpp2 Cldn12 Dnajc24 Rab5a Kctd2 Naa15 Rsad1 Inpp1 Pura Ccn4 Ap5s1 Aif1l Abi3 E130114P18Rik Nr6a1 Ybx3 Krt16 Mrpl33 Smim14 Ccdc85b Ptpra Dgat2
Basp1 Senp7 Cr1l Tab2 Zmynd11 Xxylt1 Nedd4 Rbms3 Gphn Prr13 Zfp827 Gata4 Skida1 Naa25 Pde4b Mgat4b Ifi211 Baz2b Id4 Strip1 Dmtf1 Sparc Vcpip1 Thap2 Mx2
Col27a1 Meis1 Rtkn Sphk1 Rfx3 Tbp Snx7 Selenop Rhobtb1 Atad2b Pigw Bcl6 Jade2 Ppp1r12a Spred2 Dusp5 Slc39a8 Plekha3 Cep120 Dusp14 Serf2 Rab33b Vps13c Dnm1 Gm9996
Trav23 Armc7 Rasal2 Pcdh19 Cd44 Vgll4 Cyp3a13 Apba3 Sox5 Ensa Adck2 Flnc Atp5mc1 Sdf2l1 Rere Sanbr Nfia Apod Dek Gm10549 Plau Ghr Ankrd17 Rassf8 Tma16
Me2 Asb13 Gm43302 Fbxo28 Hoxb6 Cdk15 Lrrc8c Fitm2 Mrpl48 Colq Aanat Atp5pd Fosl2 Egr2 Lrrc27 Lix1l Mecom Traj32 Msh5 Fmo4 Rnf5 Gcm2 Cep350 Rheb Eml4
Stau2 Cdc42ep5 Copz2 Cdc50a Sin3a Bzw1 Ranbp3 Jkamp Fhl2 Khdrbs1 Spaar Fzd4 Emp3 Islr Wfdc13 Masp1 Mettl6 Smad6 Magi3 Abcb7 Runx2 Gpr149 Slc11a1 Sfta2 Timm22
Irs1 Sh3d19 Hoxd4 Nav3 Kpnb1 Gngt2 Nrp1 Plin4 Clmp Ovca2 Zfp36l1 Tcf12 Ccdc80 Rcan1 Ctnnd1 Elac1 Ttc9c Cradd Prrc2c Rab3il1 Abl1 Gnas Pbx2 Rpl3l Crtc2
Arrb1 Sbk3 Eri3 Pfkl Reps1 Sik1 Lcorl Rtcb Fbxw7 Dap3 Ttc13 Rhd Maf Mbnl1 Ddr2 Tenm4 Plekha8 Rsrc1 Gstm1 Hspa5 C1qtnf1 Hoxa2 Tpcn2 Gadd45b Pcgf2
Hsd17b7 Jpt2 Trim16 Fut7 Gramd4 Cap1 Malsu1 Nfix Ccdc122 Trabd2b Cep128 Ghdc Hoxc6 Tnrc18 Plxna2 Ddi2 Nudt4 Epb41l3 Slc39a14 Alg9 Nt5m Ccdc9b Acsl4 Dcakd Mideas
Psmb1 Gng5 Zcchc9 Myo19 Emilin1 Zfp260 Impdh1 Dlx1 Cnot6l Clec3b Nagpa Rin2 Ldb2 Lztr1 Kank1 Mypop Bloc1s1 Adamts6 Pmpcb Cp Zfhx3 Slc6a16 Ocrl Hoxd3 Tbx2
Arl4a Adamts1 Tns1 Cox19 Wdr36 Asb8 Tet2 Arhgap11a Smc1a Gstp1 Tax1bp1 Celf1 St13 Lmo4 Med29 Pde3a Cab39 Zfc3h1 Pdlim2 Parp11 Ercc1 Tada1 Bcl7a Col6a3 Ube2e3
Dctpp1 Mtrf1l Cdc20 Nfib Dtx4 Ecpas Hmgb1 Gbp6 Diaph2 Tcf4 Zfp830 Atn1 Clcf1 Crlf3 Slc25a40 Ccl7 Pdxp Prrx1 Gbp9 Cic Wipf2 Id3 Pakap Ddr1 Zfp768
Phf21a Tut4 Ssbp1 Srr Dpf1 Iscu Vegfa Itpr3 Ankrd35 Elavl2 Yes1 Hs1bp3 Exoc7 Egr1 Cox6c Atxn7l1 Slc38a6 Sf3b5 Ltbp1 Irag2 Itpr1 Zfhx4 Trnt1 Slc1a4 Ldb1
Ebf1 Adam17 Anxa1 Tubb4b Pdzrn3 Heatr5b Rwdd2b Zfp148 Rbbp7 Lacc1 Top2b Rpusd4 Mark4 Spidr Myo1e Syncrip Ripor3 Atf6 Slc29a1 Abcb10 Ppargc1b Axl Idnk Zbtb20 Tgfbr3
Nr2f2 Tgfb3 Meis3 Garin1b Creg1 A930033H14Rik Jsrp1 Nipbl Hdac10 Rxfp1 Txn1 Klhl15 Fuom Zmynd8 Ppp6c Rbms2 Zc3h4 Rab36 Mzt2 Brme1 Eif3f Smndc1 Zfp462 Ppcdc Shox2
Rcc2 Lrrn3 Drc8 Camkk1 Gapvd1 Meis2 Cd200 Cachd1 Spata1 Spp1 Bin1 Ndufaf5 Sh3bp1 Cand2 Rftn2 Snrnp48 Ccdc102a Ociad2 Gm10974 Usp54 Dpf2 Creb5 Etf1 Hpf1 Cdh19
Foxf2 Pxn Kctd15 Edil3 Zfp710 Nfkb1 Slc1a2 Bahd1 Exd2 Gk5 Arid1b Gask1b Srp68 Zbtb45 Eaf1 Atp6v0a2 Cnih2 Depdc1a Vim Sart3 Nrn1 Actr3 Ep300 Ston2 Trpm4
Sqstm1 Arhgdib Cc2d1a Trib1 Gcfc2 Naa20 Actrt3 Dnai2 Stbd1 Glipr1 Dpm2 Blcap 9930111J21Rik2 Pros1 Setd2 Gsdma Hipk4 Ccdc141 Cux1 Thop1 Etv6 Efemp1 Dnajb1 Lrrc4c Mboat1
Aven Lrig1 Rgs16 Pcdh7 Fgfr2 Dmap1 Chpf2 Marveld1 Gtpbp6 Prr12 Gnl2 Pitpnc1 Wls Atosa Scaf4 Slco2a1 Tbcc Zfp84 Mreg Ankub1 Kansl1 Utp3 Trim47 Gm43517 Orc4
Enho Metap2 Emp2 Wdr7 Tm7sf3 Gpr85 Lztfl1 Taok1 Gas1 Ermp1 Tgtp1 Sema3a Gtf2b Ptp4a2 Lrrc8d Fam185a Ikbke Ubap1 Arhgap23 Ddb2 Rbm15 Tuba1c Setd6 Med13l Higd2a
Cd63 Tex30

Transcription factor: Znf319 (zinc finger protein 319)
